Organism: Mus musculus
Source: miEAA, GO Annotations mature

microRNAs (2):
- mmu-miR-133b-3p
- mmu-miR-133a-3p

microRNA set: negative regulation of G1/S transition of mitotic cell cycle (GO:2000134)
